ribose phosphate metabolic process
Caenorhabditis elegans, Gene Ontology annotations

The chemical reactions and pathways involving ribose phosphate, any phosphorylated ribose sugar.

Identifier: GO:0019693
Synonyms: ribose phosphate metabolism
Parent terms: is a organophosphate metabolic process; is a carbohydrate derivative metabolic process
Child terms with annotated genes: ribonucleotide metabolic process (131); ribose phosphate biosynthetic process (94); 5-phosphoribose 1-diphosphate metabolic process (2)
Aspect: biological process
Evidence codes: IBA biological aspect of ancestor; IDA direct assay

Genes annotated directly (3):
- C50F4.16 (Uridine diphosphate glucose pyrophosphatase NUDT14): involved in, IBA
- ndx-4 (Bis(5'-nucleosyl)-tetraphosphatase): involved in, IDA PMID:12370170
- ndx-2 (Putative nudix hydrolase 2): involved in, IBA

Further genes annotated to more specific terms (132):
acy-1 acy-2 acy-3 acy-4 adk-1 adsl-1 adss-1 aldo-1 aldo-2 ampd-1 aprt-1 apy-1 argk-1 asb-1 asb-2 asg-1 asg-2 atic-1 atp-1 atp-2 atp-3 atp-4 atp-5 atp-6 B0001.4
C29F7.3 C50D2.7 cox-5B ctps-1 cyc-1 daf-11 dcs-1 dhod-1 dlg-1 enol-1 exc-12 F13E6.2 F19B6.1 F38B2.4 F38B6.4 F38E11.6 F40F8.1 F58F12.1 figl-1 gcy-1 gcy-11 gcy-12 gcy-13 gcy-14 gcy-15
gcy-17 gcy-18 gcy-19 gcy-20 gcy-21 gcy-22 gcy-23 gcy-25 gcy-27 gcy-28 gcy-29 gcy-3 gcy-31 gcy-32 gcy-33 gcy-34 gcy-35 gcy-36 gcy-37 gcy-4 gcy-5 gcy-6 gcy-7 gcy-8 gcy-9
gmps-1 gpd-1 gpd-2 gpd-3 gpd-4 gpi-1 guk-1 hint-1 hpo-18 hprt-1 hxk-1 hxk-2 hxk-3 ipgm-1 let-754 magi-1 mig-23 ndk-1 ntfc-1 ntp-1 odr-1 paic-1 parg-1 parg-2 pde-2
pde-4 pfas-1 pfk-1.1 pfk-1.2 pgk-1 ppat-1 pps-1 prps-1 pyk-1 pyk-2 pyr-1 R04F11.2 R05D3.6 R12E2.11 R53.4 rfk-1 spe-5 T22D1.3 T26E3.7 tpi-1 uda-1 umps-1 unc-32 upp-1 vha-10
vha-12 vha-13 W04G3.5 Y69A2AR.18 Y82E9BR.3 ZC262.5 ZK673.2
